# dsx (doublesex)

Organism: Drosophila melanogaster
Source: TFLink, small- and large-scale evidence

Targets (1088):
CG31279-RB, CG8490, CG14085, CG4238, 14, ci, RpS3A, Idgf2, Acsl-RA, ena, Hsl, blot, CG5151, CG13810, PGRP-LC, Best1, AMPdeam, ph-d-RB, Tm1, Hip1, CG31952, CG32264, CG31626-RB, Psa-RA, pnt,
Cyp6a14, CG18249-RA, Spn42Da, dnt, larp, CG8818, Ald1, Mvl, Rnb, pum, CG42233-RB, nebu, Mzt1, hbs-RB, msl-1, Ir-RC, CG42867, Dyro, kis-RC, CG3625, nuf, CG7881, CG31778, CG33465, CG14200-RA,
Trs20, ec, CG15820, Sk1, Syn1, PGRP-LA, CG33463, CG8569, Dph2, Slmap, CG42233, pie, GstO1, foi, CG46491, Aldh, CG10734, Arl4, GATAd, E(Pc), Abd-B, elg1, Aldh-RA, Ilp6, Mob2,
Gp150, grk, Lpt, Sqor, Dyrk3, CG10165, IM18, sea, CG4297, Sik3, Npc2b, Trx2, Mf, mrt, mtsh, CG34125-RA, CG5290, CG8500, CG13843, AdipoR, Sry-alpha, CG30148, CG32855, Tep4, Dph4,
Sirt1, Mkp3, CG9331, CG32024, bnl, muskelin, ush, REPTOR, nub, CG33515-RA, Cpr11B, CG14567, CG6994, MICAL-like, Eglp1, NimB1, CG3961, CG1265, CG10801, numb, galectin, mfas-RK, CG31999, CG4572, osi,
pdgy, CG3632, Fer2LCH, Mondo, CG6006, NTPase, stc, Jhe2, CG2211, ringer, Actbeta, CG33223, AnxB9, CG43389, mfas, Cyp6a17, Slc45-1, milt, ema, CG13312, fdl, Orct, MFS10, raskol, Ptp99A,
capu, clu, c(3)G, egr, Dgk, Ote, CG32306-RD, BEAF-32-RA, noi, RpL23, RpS16, Tollo, PIG-N, Saysd1, fs(1)h, CG13893, CG31777, DnaJ-H-RB, Peritrophin-A, bero, Npl4, HipHop, tacc-RA, Arf4, Top2,
tweek, Wdr92, cnc, Nipsnap, ps, bdg, CaMKII, Oatp58Dc, lmgB, Svil, CG12868, tai-RA, CG33521, Fancm, Vago-RB, Src42A, janB, Fer1HCH, Dap160, sta, Mlp84B, slgA, CG8100, CG14995-RD, CG4259,
CG4793, Ir54a, CG17751, MFS14, Dp1, Shmt, Vago, mthl3, MFS15, Paip2, CG30392-RA, CG6333, hebe, Ho, ftz-f1, alpha-Est9, Rtnl1-RD, CG32032, NT5E-2, GABPI, CG33635-RA, mnd, CG11883, Vha100-4, CG8281,
CG14856, Gk2, Jhbp11, CG42324, Mst36Fb-RA, Lmpt, Mio-RE, CG8197, Yp1, Sry-beta, nop5, CG2818, levy, CG12986, CG43294, Gprk2, hfp, CG10543, FASN1, CG12725, CG9953, chif, CG15025, Pak, Gp150-RC,
l(3)05822, CG33465-RB, ACSL1, Vm26Aa, dl, Fbp1, CG1146, CG43402, orion, CycE, Cad87A, CG13770, CG43295, Syt1, Polr1F, CG13692, THADA, CG30394, CG5381, CG1572, Cortactin, Gpo1, Fuca, CG5938, Keap1,
MrgBP, Cka, CG15211, Src64B, Adgf-A2, STUB1, tai, CG4049, mav, mor, CG42806-RB, jef, yip2, yellow-h, Cyp6a8, IP3K1-RA, Klp98A, RtcB, Dif, Cyp317a1, CG12567-RC, Jheh2, Hsc70-4, Ih-RH, CG4995,
Nt5b, nej, gce-RA, CG32264-RF, rpr, Sur-8, E(spl)m3-HLH, TBC1D23, CG45087, Rdh1, CG11076, UGP, Spec2, CG3819, Desat1, CG13531, CG32071, CG6569, SNF4Agamma, pbl, Acox3, CG32195-RA, CG11570-RA, CG8314, Zip89B,
CG12963, sei, swi2, net, Nhe3, mfas-RO, CG5707, BI-1, hdm, pan, Lamp1, Ykt6, Rab2, veil, CG1971, CG10026, Eip63E, Nepl4, brwl, lqf, CG32391, ball, bun, app, tna-RB,
blot-RC, ATP8B, PlexB, PlexA, CG4101, CG14860, CG13192, Sesn, Bin1, Asator, Chd64, Drice, CG8501, Prestin, Shrm, corto, CG14995-RC, PRL-1, CG10147, ATP8A, Lk6, CG43074, Idgf6, ph-d, nkt,
CG31211, Gr64a, MESK2, PGRP-SA, CG31998, CG32152, GstE3, Eh, Moe, CG42709, CG6766, Kank, Su(P), CG11885, Sgf29, mura-RC, Nprl3, cu, Bhmt, Schip1, CG1674, jtb, CG15083, CG14487-RA, CG11267,
CG14273, Aldh7A1, CG31370, CG16713, SMC1, Dsp1, Tlk, CG43095-RA, IP3K1, sty, Mst36Fb, CG43074-RA, Galk, CG10859, Sp212, mura, Fmo-2, RnpS1, Tina-1, CG13810-RA, velo, hbs, mdy, arr, CG32365,
loh, par-1, CG5916, Vha100-2, ps-RK, CG7408, TP53INP, Acyp2, CG13312-RA, PheRS-m, Polr2E, ova, kis, Ance, Snm1, CG2225, CG18622, Synj, PNPase, CG42245-RA, bin3, her, CG42258, CG34133, CG30086,
CG6040, ND-B22, RfC3, cwo, RNaseX25, Sem1, CG30392, CG13896, Irk1, CG5835, CG12560, Acsx4, CG10514, Pdk1, aSMase, CG33272, Kif3C, Aps, CG31174, Prestin-RA, CG43095, CG33047, lola, CG34002, CG42389-RG,
TotC, Rho1, dbr, Cam, msi, GstE11, Ccm3, Idgf3, CG15888, twit, CG7460, Wdr62, Cp7Fb, CG9360, ITP, Tcs3, CG32264-RB, dbo, Acsl, Alp4, CG6428, msi-RB, bru-2-RE, ZnT86D, CG6576,
GstD5, Gs2, CG32549-RA, CG14995, mRpL3, CG42833, l(2)dtl, NK7.1, Rad23, rux, Atg4b, CG10970, itpl2, toc-RF, CG9986, CG10232, mRpL1, CG17667-RB, bab1, SpdS, eEF1delta, CG2852, gh06087, CG9593, toc,
Taf12, CG2201, NFAT, eIF2beta, beat-Ia, CG43175, Sos, CG14400, RpL29, CG3253, Fer1HCH-RB, CG15209, pnut, CG46385, CG8155, shv, CG46306, Bulli, raw, Nup58, mfas-RJ, Ets97D, Cyp6a9, CG43124, CG3793,
Gapdh2, gw, Slip1, frj, CG12730, AnxB11, Cipc, Psa-RC, mtgo, CG11892, Ac13E, Cdk4, ATPsynbeta, Spf45, spg, srp, CG12567, Gyc76C, Kyat, Hr39, CG12402, ken, Apc, CG8839, bbx,
CG18065-RA, Syx4, CG31997, CG5639, CG30380, Adgf-A, Spn28Db, a, CG42656, simj, Zip99C, CG10543-RC, CG7546, ACXD, gkt, EcR, Diap1, ana3, Chi, CG9568, CG10509, CG3085, ABCD, CG14441, Dmel\CG30456,
hdly, fbp, Rpn5, Pde11, CG13004, Cpr73D, Mis12, Trf4-1, CG34229, CG7255, CG42787-RA, PIG-Wb, fru, Ubi-p63E, CG7744, Ent1, CG2059, InR, Hydr1, CG3294, CG1946, CG1677, Pepck, spri, CG14502,
Piezo, Pcmt, chinmo, BNIP3, Sc2-RA, CG34457, CG33232-RA, CG15629, CG8157, Crk, Hexo2, ImpL2, Zip102B, CG34002-RA, Rtnl1, His2Av, PolI, Hs6st, Pvr-RA, 14-3-3zeta, Vha13, bowl, alpha-Est10, CG8066, cher,
goe, CG17544, beat-Ia-RA, Klp68D, CG42493, Cyp6a20, fray, RpL35A, LIMK1, galectin-RA, CG7692, ana, CG6421, janA, CG33346, Naus, CG7352, CG8617, Ing3, Mic26-27, chrb, Trpgamma, crq, sktl, Glt,
CG31798, CG42394, Pde8, GstE13, atms, CG14275, plexA-RB, alpha-Est7, Aduk, CG9626, Vti1b, l(2)gl, plx, CG3566, stet, CG31763-RA, CG18659, CG33256-RA, GstD7, CG11714, spir, tow, CG7565, pths, Hibch,
kis-RA, Ilk, MCU, IntS9, CG2164, cDIP, rau, CG5399, su(f), CG34348, sax-RA, sax-RB, myo, Pino, CG4686, CG16743, Ugt37D1, POLDIP2, MED25, CG12567-RE, CG5339, retm, tna, Vps33B, koko-RF,
Ih-RF, Hph, Nhe2, tacc, dnr1, Atpalpha, CG17928, spi, CG14855, CG32039-RA, Asx, CG31522-RD, Cnep1r1, CG31952-RA, MtnA, Idgf1, mthl4, Gbs-70E, Alp6, ClpX, CG32626-RD, gce, Gdap2, Sdc, CG5646,
Pvr-RF, Prps, sut3, D1, Gli, CG43124-RA, Rnf11, CG5535, imd, Rbfox1, CG9784, Ugt49C1, Unc-76, Stlk, inc, CG16918, ACAT, mrj, MEP-1, spoon, RpS15Aa, CG6357, IM33, itpl1, CG31279,
Ate1, Ets21C, Cals, cer, psq, dap, CG1648, CG33792, Cln7, lilli, blot-RB, CG32782-RC, Exn, Akap200, pes, mms4, PAN3, msl-2, CG33171-RE, CG12320-RA, CG31717, CG3376, Fib, Nop17l, CG14200,
LManI, Fsn, CG10600, Mp, tefu, Wdfy2, CG8034, toy, CG10418, Picot, RpS23, BORCS7, grim, vir-1, Mettl3, Pgd, sbb, CG42321-RH, CG32017, Naam, CG31626, Tpl94D, Msp300, CG17834, CG32278,
scramb1, CG4313, CG13004-RA, EndoGI, UbcE2H, Lip4, PEK, IleRS-m, CG9270, Cox10, CG13800-RA, CG13538, Sh3beta, RpS9, fon, CG16888, CG31867-RA, Hers, GstT4, CG11961, lolal, strat, fry, Galphaf, CG11594,
CG31337, MCTS1, aay, CG18659-RA, loaf, CaMKI, Hat1, CG6429, TepIV-RA, Yip1d1, tx, unc-5, mib1, Sara, CG10332, Dp, CG7110, wech, GstO3, Tsp42Ee, RpL13A, tacc-RE, CG12290, CG12963-RB, spz,
CG32176, Helz, CG32264-RE, CG2767, Svip, CG17494-RB, CG33226, CG11935, Nplp2, lmgA, CecB, Sox14, gb, Kap3, Hcf, bsk, Cyt-b5, sob, CG13414, Oatp74D, CG14353-RA, GAPcenA, CG9018, red, CG16782,
eIF4E1, luna, Ih, Toll-7, MAN1, Galphaq, CG13086, CG31955, CG31998-RA, Nepl8, Calr, side-II, CG45086, Hnf4, Fhos, Sarm, BcDNA.GH08789, Ars2, CG10089, frc, CG2736, foxo, Ak3, pen-2, tlk-RC,
Cnx99A, CG9837, Flo2, Sc2, Pop4, atos, mtSSB, spt4, Gdh, Graf, Dys, Ugt302C1, CG7182, Indy, CG18249, sax, Hel89B, scyl, CG43165, Treh, CG6928, CG8112, Ugt35A1, Mf-RA, CG46309,
ey, dom, RalGPS, Axs, CG42313-RA, Sr-CIII, CG13117, CG18081, CG32195, emc, CG5390, Mob4, CG33080, CG17746, CG8026, Nadk1a, Orp8, mGluR, Acbp1, Psa, CG43844, CG14518, Fad2, crc, Rat1,
CG33329-RB, AttA, Axs-RB, mirr, Strump, CG6275, sgg, Tep3, CG34125, CLIP-190, Clamp, GstD1, gus, UGP-RE, Ptpmeg2, Cyt-b5-r, MtnE, CG9171, noc, CG3009, LpR2, pyd3, CG4294, bcd, mfas-RG,
CG33635, PMCA, Pi3K68D, CG10039, CG5877, Mgtor, Dyrk2, Imp, aus, gi21430910, CG15098, CG15517, nuf-RB, FRG1, CG4269, CG15317, CG1092, CG45085, ERp44, CG8419, pasi2, GstE6, CG6845, fipi, Cadps,
CG10731, CG12054, Xrp1, fzo, sick, SREBP, CG31183, mRpL42, DnaJ-H, CG1792, Pkn, CG10824-RA, edl, Pde6, CG11269, Lrch, CG43737, yellow-f, betaTub56D, jp, Su(dx), Myo61F, CG10337, CG10731-RA, EndoG,
mnd-RE, Eaf6, SLC5A11, CG8160, CG18766, Sgs3, Prip, CG33453, Vrp1-RE, CG10801-RA, Hsp68, soti, BEAF-32, CG31886, CG10249-RJ, Or88a, CG10365, CG15747, CG31705, CG9877, Pvr, Cht4, CG16825, bru2, DCP2,
Vrp1, Raf, CG42833-RA, CanA-14F, CG9449, CG12320, CG12963-RD, CG31522, Myc, CG6231, eater, Ect3, Golgin104
